Organism: Arabidopsis thaliana
Source: Gene Ontology annotations
Aspect: molecular function
Evidence codes: IDA direct assay

Genes annotated directly (2):
- AT1G28580 (GDSL-like Lipase/Acylhydrolase superfamily protein): enables, IDA PMID:35577991
- AT2G27360 (GDSL-like Lipase/Acylhydrolase superfamily protein): enables, IDA PMID:40694629

GO term: acetylxylan esterase activity
Catalysis of the deacetylation of xylans and xylo-oligosaccharides.
Identifier: GO:0046555
Parent terms: is a carboxylic ester hydrolase activity
